microRNA set: DNA integration
Species: Homo sapiens
Database: miEAA, miRPathDB GO Biological process mature

microRNAs (1):
- hsa-miR-96-5p
